GO term: proximal/distal pattern formation
Species: Canis lupus familiaris
Database: Gene Ontology annotations
Description: The regionalization process in which specific areas of cell differentiation are determined along a proximal/distal axis. The proximal/distal axis is defined by a line that runs from main body (proximal end) of an organism outward (distal end).
Identifier: GO:0009954
Parent terms: is a regionalization
Child terms with annotated genes: proximal/distal axis specification (1); proximal/distal pattern formation involved in nephron development (3)
Aspect: biological process
Evidence codes: IBA biological aspect of ancestor; IEA electronic annotation

Genes annotated directly: involved in, IBA; IEA (4):
- A0A8I3NZU7
- HOXA9 (homeobox A9)
- HOXB9 (homeobox B9)
- HOXD9 (homeobox D9)

Further genes annotated to more specific terms (4):
HES5 IRX3 OSR1 SIX3
